Exc L6 FEZF2 FFAR4, allen brain
Homo sapiens, Human Reference Atlas ASCT+B tables

Located in: Primary motor cortex
Organ: allen brain
References: Bakken, Trygve E et al. 2021. “Comparative Cellular Analysis of Motor Cortex in Human, Marmoset and Mouse.” Nature 598 (7879): 111–19. https://doi.org/10.1038/s41586-021-03465-8.; https://doi.org/10.1038/s41586-021-03465-8

Gene markers (2):
FER1L6-AS2, LOC105378486
